Organism: Mus musculus
Source: miEAA, miRTarBase mature

microRNAs (1):
- mmu-miR-136-5p

microRNA set: Hmgcr
